Gene set: actin binding (GO:0003779)
Species: Drosophila melanogaster
Database: FlyEnrichr library GO Molecular Function 2018
Set type: genes annotated to a Gene Ontology molecular function

Genes (115):
qua, twf, Hsp23, bt, CG3630, CG32264, AnxB9, Tm2, CG34417, ssh, Msp300, Fhos, dachs, wupA, Sry-alpha, CLIP-190, form3, Mp20, Zasp52, sls, mira, CG5984, jub, shot, KLHL18,
Fim, Lasp, capt, Arpc3A, bnk, tsr, Svil, Frl, psidin, Gel, jbug, fliI, scra, MICAL-like, hts, cpb, Pten, Mical, futsch, Ehbp1, didum, spir, CG2113, Actn3, WASp,
jar, by, CG30183, dbo, kst, Myo28B1, tmod, pod1, f, chic, Dys, zormin, CG1674, dia, FRG1, cher, parvin, Chd64, Vinc, SCAR, AnxB10, CG6873, Arpc3B, shi, DAAM,
aru, CG15097, Abp1, cib, ena, Mhcl, kel, alpha-Spec, Actn, Unc-115a, alpha-Cat, CG10984, rhea, Arpc4, Arpc1, sals, Moe, flr, Arpc2, EMC7, nullo, ck, CG9426, beta-Spec, capu,
pnut, cpa, Spn, Tm1, alpha-Catr, Hip1, AnxB11, Vps16A, Arpc5, CG5023, Keap1, sn, Vrp1, bif, Shroom
